# regulation of hormone secretion

Organism: Canis lupus familiaris
Source: Gene Ontology annotations
Aspect: biological process
Evidence codes: IBA biological aspect of ancestor; IEA electronic annotation

Any process that modulates the frequency, rate or extent of the regulated release of a hormone from a cell.

Genes annotated directly (5):
- ANXA1 (annexin A1): involved in, IEA
- HTR1A (5-hydroxytryptamine receptor 1A): involved in, IEA
- SCG5 (secretogranin V): involved in, IBA; IEA
- A0A8I3NAA7: involved in, IEA
- CCKAR (cholecystokinin A receptor): involved in, IBA

Further genes annotated to more specific terms (99):
- A0A8I3MKX3
- ABCC8 (ATP binding cassette subfamily C member 8)
- ADCY5 (adenylate cyclase 5)
- ADCY8 (adenylate cyclase 8)
- ADRA2A (adrenoceptor alpha 2A)
- ALOX5 (arachidonate 5-lipoxygenase)
- BLK (BLK proto-oncogene, Src family tyrosine kinase)
- C1QTNF3 (C1q and TNF related 3)
- C2CD2L (C2CD2 like)
- CAPN10 (calpain 10)
- CCL5 (C-C motif chemokine ligand 5)
- CHD7 (chromodomain helicase DNA binding protein 7)
- CHGA (chromogranin A)
- CLOCK (clock circadian regulator)
- CRH (corticotropin releasing hormone)
- CRHBP (corticotropin releasing hormone binding protein)
- CRHR1 (corticotropin releasing hormone receptor 1)
- CRY1 (cryptochrome circadian regulator 1)
- CRY2 (cryptochrome circadian regulator 2)
- CYP19A1 (cytochrome P450 family 19 subfamily A member 1)
- DOC2B (double C2 domain beta)
- EDN1 (endothelin 1)
- FAM3D (FAM3 metabolism regulating signaling molecule D)
- FFAR1 (free fatty acid receptor 1)
- FFAR2 (free fatty acid receptor 2)
- FFAR4 (free fatty acid receptor 4)
- FGB (fibrinogen beta chain)
- FGG (fibrinogen gamma chain)
- G6PC2 (glucose-6-phosphatase catalytic subunit 2)
- GCG (glucagon)
- GCK (glucokinase)
- GDF9 (growth differentiation factor 9)
- GHRL (ghrelin and obestatin prepropeptide)
- GIP (gastric inhibitory polypeptide)
- GJA1 (gap junction protein alpha 1)
- GNAQ (G protein subunit alpha q)
- GPER1 (G protein-coupled estrogen receptor 1)
- GRP (gastrin releasing peptide)
- HNF4A (hepatocyte nuclear factor 4 alpha)
- HTR2C (5-hydroxytryptamine receptor 2C)
- IFNG (interferon gamma)
- IL1B (interleukin 1 beta)
- IL6 (interleukin 6)
- INHA (inhibin subunit alpha)
- INHBA (inhibin subunit beta A)
- INHBB (inhibin subunit beta B)
- IRS1 (insulin receptor substrate 1)
- IRS2 (insulin receptor substrate 2)
- ISL1 (ISL LIM homeobox 1)
- KCNB1 (potassium voltage-gated channel subfamily B member 1)
- KCNJ11 (potassium inwardly rectifying channel subfamily J member 11)
- KCNK9 (potassium two pore domain channel subfamily K member 9)
- KISS1R (KISS1 receptor)
- KLF7 (KLF transcription factor 7)
- LEP (leptin)
- LOC106559928 (uncharacterized LOC106559928)
- LRRC8A (leucine rich repeat containing 8 VRAC subunit A)
- MCU (mitochondrial calcium uniporter)
- MLXIPL (MLX interacting protein like)
- MTNR1B (melatonin receptor 1B)
- NKX3-1 (NK3 homeobox 1)
- NLGN2 (neuroligin 2)
- NMB (neuromedin B)
- NNAT (neuronatin)
- NOS2 (nitric oxide synthase 2)
- NPVF (neuropeptide VF precursor)
- NR1D1 (nuclear receptor subfamily 1 group D member 1)
- NR1H4 (nuclear receptor subfamily 1 group H member 4)
- PASK (PAS domain containing serine/threonine kinase)
- PAX8 (paired box 8)
- PICK1 (protein interacting with PRKCA 1)
- PIM3 (Pim-3 proto-oncogene, serine/threonine kinase)
- PLA2G3 (phospholipase A2 group III)
- POMC (proopiomelanocortin)
- RAB11FIP3 (RAB11 family interacting protein 3)
- RFX6 (regulatory factor X6)
- SCT (secretin)
- SIRT4 (sirtuin 4)
- SLC2A2 (solute carrier family 2 member 2)
- SLC9B2 (solute carrier family 9 member B2)
- SNX4 (sorting nexin 4)
- SOX11 (SRY-box transcription factor 11)
- SOX4 (SRY-box transcription factor 4)
- SRI (sorcin)
- SRRM3 (serine/arginine repetitive matrix 3)
- SSTR5 (somatostatin receptor 5)
- STX4 (syntaxin 4)
- STXBP4 (syntaxin binding protein 4)
- SYT7 (synaptotagmin 7)
- TCF7L2 (transcription factor 7 like 2)
- TFAP2B (transcription factor AP-2 beta)
- TFR2 (transferrin receptor 2)
- TM7SF3 (transmembrane 7 superfamily member 3)
- TNF (tumor necrosis factor)
- TRH (thyrotropin releasing hormone)
- TRPM5 (transient receptor potential cation channel subfamily M member 5)
- UCN (urocortin)
- UCN3 (urocortin 3)
- ZBED6 (zinc finger BED-type containing 6)

Identifier: GO:0046883
Parent terms: is a regulation of cell communication; is a regulation of hormone levels; is a regulation of signaling; is a regulation of secretion by cell
Regulates: regulates hormone secretion
Child terms with annotated genes: regulation of gonadotropin secretion (6); positive regulation of hormone secretion (48); negative regulation of hormone secretion (22); regulation of adiponectin secretion (2); regulation of peptide hormone secretion (77); regulation of histamine secretion by mast cell (2); regulation of steroid hormone secretion (11)
